# N-acylneuraminate-9-phosphate synthase activity

Organism: Bos taurus
Source: Gene Ontology annotations
Aspect: molecular function
Evidence codes: IEA electronic annotation

Catalysis of the reaction: H2O + phosphoenolpyruvate + N-acyl-D-mannosamine 6-phosphate = phosphate + N-acylneuraminate 9-phosphate.

Genes annotated directly (1):
- NANS (N-acetylneuraminate synthase): enables, IEA

Identifier: GO:0047444
Synonyms: N-acetylneuraminic acid phosphate synthase activity
Parent terms: is a transferase activity, transferring alkyl or aryl (other than methyl) groups
